PMC2929667__F6
Homo sapiens, Harmonizome dataset PFOCR Pathway Figure Associations 2024

Inactivation of hepatic Foxo1 by insulin signaling is required for adaptive nutrient homeostasis and endocrine growth regulation (Pathway Figure Optical Character Recognition, )

Study: PMC2929667
Link: https://pfocr.wikipathways.org/figures/PMC2929667__F6.html
Set type: pathway
Association: protein-pathway associations extracted from figures in published literature
Measurement: association by literature curation

Genes (15):
FOXA2 STAT5B IGFBP1 ONECUT1 FOXO1 IRS2 GHR PDK1 PCK1 GCK IGF1 PPARGC1A IRS1 IGFALS JAK2
